GLI-SUFU complex (GO:1990788)
Homo sapiens, miEAA, GO Annotations indirect mature

microRNAs (58):
- hsa-miR-1-3p
- hsa-miR-125b-5p
- hsa-miR-1301-3p
- hsa-miR-133b
- hsa-miR-148b-3p
- hsa-miR-181a-2-3p
- hsa-miR-200c-3p
- hsa-miR-202-3p
- hsa-miR-214-3p
- hsa-miR-218-5p
- hsa-miR-223-5p
- hsa-miR-26b-5p
- hsa-miR-31-5p
- hsa-miR-3170
- hsa-miR-324-5p
- hsa-miR-326
- hsa-miR-335-5p
- hsa-miR-342-5p
- hsa-miR-3650
- hsa-miR-378a-3p
- hsa-miR-378a-5p
- hsa-miR-3914
- hsa-miR-4252
- hsa-miR-4260
- hsa-miR-4455
- hsa-miR-4464
- hsa-miR-450a-2-3p
- hsa-miR-4643
- hsa-miR-4651
- hsa-miR-466
- hsa-miR-4664-5p
- hsa-miR-4748
- hsa-miR-4789-3p
- hsa-miR-506-3p
- hsa-miR-541-3p
- hsa-miR-5572
- hsa-miR-574-5p
- hsa-miR-608
- hsa-miR-654-5p
- hsa-miR-6719-3p
- hsa-miR-6737-5p
- hsa-miR-6740-5p
- hsa-miR-6747-5p
- hsa-miR-6769a-5p
- hsa-miR-6769b-5p
- hsa-miR-6788-3p
- hsa-miR-6793-3p
- hsa-miR-6812-5p
- hsa-miR-6819-5p
- hsa-miR-6840-3p
- hsa-miR-6855-5p
- hsa-miR-6867-5p
- hsa-miR-873-5p
- hsa-miR-888-3p
- hsa-miR-92a-2-5p
- hsa-miR-93-3p
- hsa-miR-93-5p
- hsa-miR-95-5p
